Organism: Bos taurus
Source: Gene Ontology annotations
Aspect: molecular function
Evidence codes: IBA biological aspect of ancestor; IEA electronic annotation

Genes annotated directly (1):
- GSR: enables, IEA; IBA

GO term: glutathione-disulfide reductase (NADPH) activity
Catalysis of the reaction: 2 glutathione + NADP+ = glutathione disulfide + NADPH + H+.
Identifier: GO:0004362
Synonyms: glutathione reductase activity; glutathione-disulfide reductase (NADP) activity; glutathione-disulfide reductase activity; glutathione-disulphide reductase activity
Parent terms: is a glutathione disulfide oxidoreductase activity; is a antioxidant activity; is a oxidoreductase activity, acting on a sulfur group of donors, NAD(P) as acceptor
